Disease: non-syndromic X-linked intellectual disability 103
Species: Mus musculus
Database: Alliance of Genome Resources disease annotations
Description: A non-syndromic X-linked intellectual disability characterized by intellectual disability and facial feature anomalies that has material basis in hemizygous mutation in the KLHL15 gene on chromosome Xp22.11.
Identifier: DOID:0112020
Synonyms: INTELLECTUAL DISABILITY, X-LINKED 103; KLHL15-RELATED CONDITION; MRX103; XLID103; X-linked intellectual developmental disorder 103; X-linked mental retardation 103
Parent terms: is a non-syndromic X-linked intellectual disability; is a X-linked recessive disease
Evidence codes: IEA electronic annotation

Associated genes (1):
- Klhl15 (kelch-like 15): implicated via orthology, IEA based on KLHL15 (Hsa)
